GO term: synaptonemal complex assembly
Species: Macaca mulatta
Database: Gene Ontology annotations
Description: The cell cycle process in which the synaptonemal complex is formed. This is a structure that holds paired chromosomes together during prophase I of meiosis and that promotes genetic recombination.
Identifier: GO:0007130
Synonyms: synaptonemal complex formation
Parent terms: is a cellular component assembly; is a chromosome organization involved in meiotic cell cycle; is a synaptonemal complex organization; part of homologous chromosome pairing at meiosis
Child terms with annotated genes: lateral element assembly (1)
Aspect: biological process
Evidence codes: IBA biological aspect of ancestor; IEA electronic annotation

Genes annotated directly (2):
- HORMAD1 (HORMA domain containing 1): involved in, IBA; IEA
- SYCE3 (synaptonemal complex central element protein 3): involved in, IEA; IBA

Genes annotated directly: involved in, IEA (11):
- FARSA (phenylalanyl-tRNA synthetase subunit alpha)
- SYCP1 (synaptonemal complex protein 1)
- C7H14orf39 (chromosome 7 C14orf39 homolog)
- MEIOC (meiosis specific with coiled-coil domain)
- LOC703593
- SYCE1 (synaptonemal complex central element protein 1)
- SHOC1 (shortage in chiasmata 1)
- TRIP13 (thyroid hormone receptor interactor 13)
- SYCE1L (synaptonemal complex central element protein 1 like)
- BAG6 (BAG cochaperone 6)
- C1H1orf146 (chromosome 1 C1orf146 homolog)

Genes annotated directly: involved in, IBA (4):
HORMAD2, TEX11, TEX12, TEX15
